# GLI2 (GLI family zinc finger 2)

Organism: Homo sapiens
Source: RegNetwork

Targets (70):
BCL2, BHLHE41, BMP2, BMP4, BMP5, BMP6, BMP7, BMP8A, BMP8B, BTRC, CDH1, CREB1, CSNK1A1, CSNK1A1L, CSNK1D, CSNK1E, CSNK1G1, CSNK1G2, CSNK1G3, FAS, FBXW11, FOXA2, FOXC2, FOXE1, FOXF1,
FOXL1, FST, GLI1, GLI2, GLI3, GSK3B, H2AX, HHIP, IFITM5, JUN, MTSS1, MUC5AC, PDGFRA, PRKACA, PRKACB, PRKACG, PRKX, PTCH1, PTCH2, SKI, SOCS1, STK36, SUFU, TNFRSF10B, WNT1,
WNT10A, WNT10B, WNT11, WNT16, WNT2, WNT2B, WNT3, WNT3A, WNT4, WNT5A, WNT5B, WNT6, WNT7A, WNT7B, WNT8A, WNT8B, WNT9A, WNT9B, ZIC1, ZIC2
